# germ cell partition morphology variant WBPhenotype:0001977

Organism: Caenorhabditis elegans
Source: WormEnrichr library Phenotypes WormBase 2018
Set type: genes associated with a phenotype

Genes (93):
ptc-1, uaf-2, nmy-2, gna-2, snap-29, unc-45, evl-20, T11G6.5, T07D10.8, sec-23, hmgs-1, Y54H5A.2, perm-1, mdt-17, prp-38, let-765, F38A1.8, bcas-2, egg-5, F40H6.6, rpsa-1, T02H6.3, C56A3.9, eif-3.D, acs-1,
sna-3, csn-6, C56A3.10, hsp-90, ostd-1, Y75B12A.1, spcs-3, pcf-11, dut-1, C49A9.9, cdk-1, Y32G9B.1, F59H6.3, egg-4, let-502, ani-2, asb-1, egg-3, arp-11, ostb-1, bud-13, cyk-4, tat-5, copb-2, rog-1,
copd-1, pes-8, cyk-7, C47G2.3, srpa-68, pab-1, rpc-2, atln-1, F21D5.7, mek-2, fasn-1, ify-1, kars-1, Y73B3A.9, rho-1, sec-16A.1, hst-1, rpb-11, act-4, syf-1, dhc-1, tkr-3, eef-2, mpk-1, oma-1,
dyn-1, osgn-1, let-526, ptc-2, fbxa-215, rab-11.1, dvc-1, ints-4, E02H9.3, lin-45, prp-19, tba-1, T26G10.1, ect-2, K10F12.6, itr-1, tads-1, noah-2
